# midgut derived duodenum

Organism: Mus musculus
Source: Alliance of Genome Resources curated wild-type expression
Aspect: anatomical structure

Genes expressed here (14):
- Akr1c6 (aldo-keto reductase family 1, member C6): (TS23, RNA in situ) PMID:21267068
- Atp5po (ATP synthase peripheral stalk subunit OSCP): (TS22, RNA in situ) PMID:12466854
- Cdh1 (cadherin 1): (TS20, immunohistochemistry) PMID:11376485; (TS21, immunohistochemistry) PMID:11376485
- Cdh17 (cadherin 17): (TS21, immunohistochemistry) PMID:11376485; (TS20, immunohistochemistry) PMID:11376485
- Cdx2 (caudal type homeobox 2): (TS20, immunohistochemistry) PMID:8573715
- Cldn8 (claudin 8): (TS22, RNA in situ) PMID:12466854
- Clic6 (chloride intracellular channel 6): (TS22, RNA in situ) PMID:12466854
- Ets2 (Ets proto-oncogene 2, transcription factor): (TS22, RNA in situ) PMID:12466854
- Gad2 (glutamic acid decarboxylase 2): (TS20, RNA in situ) PMID:10931484
- Hhip (Hedgehog-interacting protein): (TS20, knock-in reporter) PMID:12917290
- Onecut2 (one cut domain, family member 2): (TS20, RNA in situ) PMID:12971999
- Ptch1 (patched 1): (TS20, knock-in reporter) PMID:12917290
- Sfrp1 (secreted frizzled-related protein 1): (TS21, RNA in situ) PMID:9739103
- Wnt5a (WNT family member 5A): (TS22, RNA in situ) PMID:11429295; (TS20, RNA in situ) PMID:11429295

Further genes annotated to more specific terms (13):
Adam12 Aldh1a2 Alk Atp1b1 Dact1 Liph Map3k7 Muc16 Podn Smad3 Spry2 Syt1 Trim2

Identifier: EMAPA:17193
Parent terms: part of midgut; part of duodenum
Child terms with annotated genes: duodenum caudal part (14)
